# PD227344

Organism: Homo sapiens
Source: Probes & Drugs

Targets (5):
- PKM (pyruvate kinase M1/2): biochemical pActivity 6.1
- RAB9A (RAB9A, member RAS oncogene family): biochemical pActivity 5.4
- GAA (alpha glucosidase): biochemical pActivity 4.55
- GFER (growth factor, augmenter of liver regeneration): biochemical pActivity 5.78
- MAPT (microtubule associated protein tau): biochemical pActivity 4.95
